Organism: Mus musculus
Source: Alliance of Genome Resources disease annotations
Evidence codes: IEA electronic annotation

Associated genes (1):
- Sgpl1 (sphingosine phosphate lyase 1): implicated via orthology, IEA based on SGPL1 (Hsa)

Disease: RENI syndrome
A familial nephrotic syndrome that has material basis in autosomal recessive inheritance of homozygous or compound heterozygous mutation in the sphingosine-1-phosphate lyase 1 (SGPL1) gene on chromosome 10q21.
Identifier: DOID:0080265
Synonyms: nephrotic syndrome 14; nephrotic syndrome type 14; NPHS14; sphingosine phosphate lyase insufficiency syndrome; SPLIS
Parent terms: is a autosomal recessive disease; is a familial nephrotic syndrome
